proteasomal protein catabolic process
Homo sapiens, Harmonizome dataset GO Biological Process Annotations 2023

The chemical reactions and pathways resulting in the breakdown of a protein or peptide by hydrolysis of its peptide bonds that is mediated by the proteasome. (Gene Ontology, GO_0010498)

Link: http://amigo.geneontology.org/amigo/term/GO_0010498
Set type: biological process
Association: gene-biological process associations from curated gene annotations
Measurement: association by literature curation

Genes (221):
ADRM1, AGAP3, AMBRA1, ANKRD9, APC, APC2, APPBP2, ARMC8, ARRB1, ARRB2, ASB2, ATE1, ATF6, ATXN3, AXIN1, AXIN2, BAG6, BFAR, BIRC2, BMAL1, BRSK2, BTRC, CCDC47, CDC34, CLOCK,
COP1, CRBN, CSNK1A1, CTNNB1, CUL1, CUL3, CUL4A, CUL4B, DCAF11, DDB1, DDI1, DDI2, DDIT3, DERL1, DNAJB12, DTX4, ENC1, ERCC8, ERLEC1, FAF1, FBXL17, FBXL19, FBXL22, FBXO44, FBXO45,
FBXO7, FBXO9, FBXW11, FBXW5, FBXW7, FEM1B, FEM1C, GID4, GID8, GSK3A, GSK3B, HECTD1, HECTD3, IFI27, ITCH, KAT5, KBTBD6, KBTBD7, KCTD10, KCTD13, KCTD17, KCTD2, KCTD5, KIF14, KLHDC2,
KLHDC3, KLHL20, KLHL22, KLHL42, LOC122513141, MAEA, MARCHF6, MDM2, MTA1, NEDD4L, NFE2L2, NHLRC1, NHLRC3, NR1D1, NSFL1C, PCBP2, PCNP, PELI1, PEX10, PEX12, PJA2, PLAA, PMAIP1, PML, PPP2R5C,
PRAME, PRAMEF6, PRAMEF9, PRKN, PRPF19, PSMA1, PSMA2, PSMA3, PSMA4, PSMA5, PSMA6, PSMA7, PSMA8, PSMB1, PSMB2, PSMB3, PSMB4, PSMB5, PSMB6, PSMB7, PSMC1, PSMC2, PSMC3, PSMC4, PSMC5,
PSMC6, PSMD1, PSMD11, PSMD12, PSMD13, PSMD14, PSMD2, PSMD3, PSMD4, PSMD6, PSMD7, PSMD8, PSME4, RAD23A, RAD23B, RBCK1, RBX1, RCAN3, RFFL, RHBDD1, RHOBTB3, RMND5A, RMND5B, RNF122, RNF126,
RNF139, RNF185, RNF186, RNF187, RNF216, RNF34, RNF4, RNF41, RNF5, SEL1L, SEL1L2, SH3BGRL, SHARPIN, SIAH1, SIAH2, SIAH3, SIRT1, SIRT2, SKP1, SKP2, SMURF1, SMURF2, SOCS6, SPOP, SPOPL,
SPSB1, SPSB2, SPSB3, SPSB4, STUB1, SYVN1, TBL1X, TBL1XR1, TBX21, TNFAIP1, TNFSF13B, TOPORS, TRIM13, TRIM2, TRIM21, TRIM3, TRIM71, TRIM72, TRIM9, TRIP12, UBE2A, UBE2B, UBE2D3, UBE2G1, UBE2K,
UBE2W, UBE3D, UBE4B, UBXN1, UBXN11, UBXN2A, UBXN2B, UBXN6, UBXN7, UCHL1, USP44, VCP, WDR26, WWP1, WWP2, XBP1, ZFAND2A, ZFAND2B, ZNRF1, ZNRF2, ZSWIM8
